Organism: Rattus norvegicus
Source: Gene Ontology annotations
Aspect: cellular component
Evidence codes: IDA direct assay; IEA electronic annotation; ISO sequence orthology; ISS sequence or structural similarity

Genes annotated directly (5):
- Smad3: part of, ISS; IEA; ISO
- Snw1 (SNW domain containing 1): part of, IDA PMID:17592128
- Hmga2 (high mobility group AT-hook 2): part of, ISS; IEA; ISO
- Smad2: part of, ISO
- Smad4: part of, IEA; ISO

Further genes annotated to more specific terms (5):
- Smad1
- Smad5
- Smad6
- Smad7
- Smad9

GO term: SMAD protein complex
A protein complex that consists of only SMAD proteins; may be homomeric or heteromeric. Heteromeric complexes act as transcription factors while homomeric complexes exist but are transcriptionally inactive. Hetero- versus homotrimerization is largely enthalpy driven.
Identifier: GO:0071141
Synonyms: SMAD complex
Parent terms: is a protein-containing complex
Child terms with annotated genes: homomeric SMAD protein complex (3); heteromeric SMAD protein complex (8)
